GO term: 2-methoxy-6-polyprenolphenol 4-hydroxylase activity
Species: Xenopus tropicalis
Database: Gene Ontology annotations
Description: Catalysis of the reaction: 2-methoxy-6-(all-trans-polyprenyl)phenol + 2 reduced [2Fe-2S]-[ferredoxin] + O2 + 2 H+ = 2-methoxy-6-(all-trans-polyprenyl)benzene-1,4-diol + 2 oxidized [2Fe-2S]-[ferredoxin] + H2O.
Identifier: GO:0120538
Parent terms: is a oxidoreductase activity, acting on paired donors, with incorporation or reduction of molecular oxygen, reduced iron-sulfur protein as one donor, and incorporation of one atom of oxygen
Aspect: molecular function
Evidence codes: IEA electronic annotation; ISS sequence or structural similarity

Genes annotated directly (1):
- coq6 (coenzyme Q6 monooxygenase): enables, IEA; ISS
